GO term: matrix side of mitochondrial inner membrane
Species: Mus musculus
Database: Gene Ontology annotations
Description: The leaflet of a mitochondrial inner membrane that faces the matrix, including any protein embedded in, attached to, or peripherally associated with it.
Identifier: GO:0099617
Parent terms: is a lumenal side of membrane; part of mitochondrial inner membrane
Aspect: cellular component
Evidence codes: IDA direct assay; IEA electronic annotation; ISO sequence orthology; ISS sequence or structural similarity

Genes annotated directly (7):
- Ambp (alpha 1 microglobulin/bikunin precursor): located in, ISO
- Bdh1 (3-hydroxybutyrate dehydrogenase, type 1): located in, ISS
- Coa8 (cytochrome c oxidase assembly factor 8): located in, ISS; ISO
- Dmd (dystrophin, muscular dystrophy): located in, ISO; IEA
- Dnajc19 (DnaJ heat shock protein family (Hsp40) member C19): located in, IDA PMID:24856930
- Ndufaf5 (NADH:ubiquinone oxidoreductase complex assembly factor 5): located in, IEA; ISO
- Noa1 (nitric oxide associated 1): colocalizes with, IEA; ISO
